Organism: Homo sapiens
Source: ChEA3 tissue library, osteoblast
Content: genes co-expressed with the factor in samples of this tissue

Co-expressed genes (300):
TFCP2, GOLIM4, AADAT, GSPT2, JRKL, YY2, ARPC5, NFYA, HSPA5, KPNA3, MBTPS2, MTPN, CCIN, ELMOD2, YWHAG, CCDC47, PAK2, ZNF146, FCF1P2, WDR41, SEC24D, SLAIN2, MBLAC2, VKORC1L1, ENTPD5,
ACTR2, STX2, RAB6A, UTP14C, FAR1, ARHGAP42, ZNF30, ZFP69B, ALKBH8, ABCB10, PAFAH1B1, ATL1, ARCN1, RAB14, MTMR9, UBQLN2, KIF1B, PRDM2, CALU, MTF1, ZMPSTE24, MMGT1, KLHL42, ZNF41, KDELR2,
PABIR1, ZFP69, BACE1, SLC1A4, KCTD15, AMMECR1L, KLHL20, KDM1B, OCRL, NPTN, OSBPL6, TMX3, RIOX2, ZMYND11, ZNF532, RRBP1, KRAS, CYP27C1, EN1, MAP10, STK17A, TPM4, ANO6, XYLT1, SLC7A1,
SBDS, FKBP14, SEC63, C5orf24, GUCY2C, BICD2, ATF7, GNB1, USP7, SSR1, MTMR2, ZNF155, MMP16, FERMT2, CEP290, ICMT, PPP3R1, LEPROTL1, STK39, PICALM, DPY19L1, PIGM, C8orf48, RP11-835E18.4, E2F3,
ALG6, FOXJ2, MSANTD3-TMEFF1, SMURF2, THNSL1, GARS1, SPARC, NECTIN1, PTP4A1, GPAT4, TOR1B, GALNT2, SEC24B, NUDT10, ZNF507, SH3GLB1, GOLT1B, RHBDD1, TUBB2A, SLC38A1, YME1L1, EPRS1, KBTBD8, GAREM1, MAP4K5,
PJA1, MED14, ZNF25, ARL2BP, GUF1, CDC73, ADAMTS2, WASF2, POFUT1, PPP3CB, CHSY3, YWHAH, TRMT13, SYNJ1, PDPK1, WDR47, PRKAB2, TAGLN, METTL4, INHBA, GNPNAT1, TMEM181, ACTR3, MSRB3, SYPL1,
ZNF569, ABLIM1, CMPK1, ELP1, CEBPG, GRB10, WWP1, ZNF827, PRR5L, ASNS, PCYT1A, SELENOI, ZNF34, MAPK1, RNF14, TRAM1L1, DLGAP4, RDX, ADAM22, PRKACB, MAP9, DGKI, KLHDC10, NLN, FAM120A,
HIPK1, RAB23, NARS1, TM9SF3, CAP1, BBS7, AIDA, OSTF1, MAGT1, SPRYD3, CALM1, CAMKK2, NAV1, AKT3, SMC6, UBE3C, GPX8, NAP1L3, YAP1, PRPS1P2, KIF21A, AC108463.2, ERC1, CREB3L1, DSP,
SDC2, TMEM267, GALNT4, PVR, TSLIG3A, PPP1R15B, ARMC2, ANKRD52, ATP11A, PIWIL4, RSU1, OTUD4, DLX5, EIF4G1, MED1, WIPF1, KMT5A, UBA5, ELOVL4, MPHOSPH10, MOB1B, CNKSR2, POLR3B, CCNJ, SMG7,
USP47, SRPRB, ACVR1, MAP1B, PPP2CB, ARHGEF2, BICD1, PGM3, TSEN15, CTCF, RP11-490K7.4, RAB10, MTDH, CDYL2, MORC2, C22orf23, PYROXD1, ZNF542P, KMT5B, TMEM117, DPY19L3, ANKRD11, SLC37A3, STT3A, BCL9,
FITM2, NEMF, FICD, SELENOS, MINAR1, JADE3, ID4, CBL, GPATCH11, C11orf24, ATP2B4, DAGLA, RHOB, ABRAXAS2, RP11-178C3.1, CDH12P2, HOMER1, DERL1, ROCK1, WIPF2, NUS1, COG5, HSPA13, QSER1, WIZ,
THUMPD3, PURB, AZIN1, ALDH1L2, SGCD, DEGS1, SMIM13, SRPRA, FGFRL1, ASAH2, DNAJC3, SLC30A5, CCNY, PJA2, LANCL3, KLHL9, SACS, DICER1, ELOVL1, CAMSAP2, TES, PPP2R5E, WDFY1, AL022067.1, OTUD7A

Transcription factor: KLF6 (KLF transcription factor 6)
